Gene set: sudan III
Species: Homo sapiens
Database: Harmonizome dataset CTD Gene-Chemical Interactions
Description: An azobenzene that has formula C22H16N4O. (Chemical Entities of Biological Interest Ontology, CHEBI_82535)
Link: http://ctdbase.org/detail.go?type=chem&acc=C033006
Set type: chemical
Association: gene-chemical associations by manual literature curation
Measurement: association by literature curation

Genes (7):
CYP1A1, PPARA, CYP1A2, RXRA, NR1I3, AHR, ARNT
